PD002073
Homo sapiens, Probes & Drugs

Targets (20):
- ALDH1A1 (aldehyde dehydrogenase 1 family member A1): biochemical pActivity 4.5
- CYP3A4 (cytochrome P450 family 3 subfamily A member 4): biochemical pActivity 5.7
- GLA (galactosidase alpha): biochemical pActivity 4.35
- HPGD (15-hydroxyprostaglandin dehydrogenase): biochemical pActivity 4.85
- HSD17B10 (hydroxysteroid 17-beta dehydrogenase 10): biochemical pActivity 6.0
- IMPA1 (inositol monophosphatase 1): biochemical pActivity 4.55
- KCNA5 (potassium voltage-gated channel subfamily A member 5): cellular pActivity 5.05
- KCNH2 (potassium voltage-gated channel subfamily H member 2): cellular pActivity 4.66
- KDM4E (lysine demethylase 4E): biochemical pActivity 4.95
- LMNA (lamin A/C): biochemical pActivity 4.95
- MAOA (monoamine oxidase A): biochemical pActivity 5.58
- MAOB (monoamine oxidase B): biochemical pActivity 5.74; cellular pActivity 4.55
- MAPT (microtubule associated protein tau): biochemical pActivity 5.22
- NLRP3 (NLR family pyrin domain containing 3): biochemical pActivity 4.89
- NPC1 (NPC intracellular cholesterol transporter 1): biochemical pActivity 5.6
- RAB9A (RAB9A, member RAS oncogene family): biochemical pActivity 5.7
- SMN1 (survival of motor neuron 1, telomeric): biochemical pActivity 5.0
- TNKS (tankyrase): biochemical pActivity 7.15
- TP53 (tumor protein p53): biochemical pActivity 4.8
- XK (X-linked Kx blood group antigen, Kell and VPS13A binding protein): biochemical pActivity 5.06
